Gene set: pgp
Species: Danio rerio
Database: FishEnrichr library GO Biological Process 2018
Set type: genes annotated to a Gene Ontology biological process

Genes (53):
aak1a, aak1b, b3galt1a, b3galt1b, b3gnt5a, b3gnt5b, b4gat1, brsk2a, brsk2b, cdk20, cdk21, cdkl1, cdkl5, hunk, ilk, large2, lhpp, man2a1, man2a2, mgat1a, mgat1b, phka2, pigk, pink1, ppp2r3a,
ppp2r3b, ppp2r5a, ppp2r5b, ppp2r5d, ppp2r5ea, ppp2r5eb, prpf4ba, prpf4bb, rabggtb, serp1, serp2, si:ch211-195b15, si:ch73-195i19, si:dkey-160o24, si:dkey-1h4, si:rp71-17i16, sik2a, sik2b, snrka, snrkb, stt3b, tp53rk, tssk6, ublcp1, wdr45b,
wnk4b, wnt11, zgc:92744
